Organism: Homo sapiens
Source: Enrichr library DisGeNET
Set type: genes associated with a disease
Resource: https://www.disgenet.org

Genes (13):
SGCG, SMPD1, SMAD3, ALB, TOR1AIP1, ANO5, CTHRC1, DYSF, DMD, CAPN3, TRIM63, NFKB1, AQP4

Gene set: Dysferlinopathy
